hsa-miR-937
Homo sapiens, Harmonizome dataset TargetScan Predicted Conserved microRNA Targets

microRNA 937. microRNAs (miRNAs) are short (20-24 nt) non-coding RNAs that are involved in post-transcriptional regulation of gene expression in multicellular organisms by affecting both the stability and translation of mRNAs. miRNAs are transcribed by RNA polymerase II as part of capped and polyadenylated primary transcripts (pri-miRNAs) that can be either protein-coding or non-coding. The primary transcript is cleaved by the Drosha ribonuclease III enzyme to produce an approximately 70-nt stem-loop precursor miRNA (pre-miRNA), which is further cleaved by the cytoplasmic Dicer ribonuclease to generate the mature miRNA and antisense miRNA star (miRNA*) products. The mature miRNA is incorporated into a RNA-induced silencing complex (RISC), which recognizes target mRNAs through imperfect base pairing with the miRNA and most commonly results in translational inhibition or destabilization of the target mRNA. The RefSeq represents the predicted microRNA stem-loop. [provided by RefSeq, Sep 2009] (NCBI Entrez Gene Database, 100126338)

Link: http://www.targetscan.org/cgi-bin/targetscan/vert_70/targetscan.cgi?mirg=hsa-miR-937
Set type: microRNA
Association: target gene-microRNA associations predicted using conserved miRNA seed sequences
Measurement: association by computational motif search

Genes (4):
PITX3 POU3F4 INO80 NEUROD2
